# medial superior olive

Organism: Mus musculus (genes given as human orthologs)
Source: Harmonizome dataset Allen Brain Atlas Adult Mouse Brain Tissue Gene Expression Profiles
Set type: tissue
Association: gene-tissue associations by differential expression of gene across tissues
Measurement: gene expression by in situ hybridization

High expression (1410):
C9orf85 PHF2 HSD17B14 TNNI3K GTF3C6 CCDC51 SPR NUDT4 SMG8 TONSL WDR11 PRAP1 GART TMEM14C ALG6 SURF6 NRAP ACTR1A ZNHIT1 IMPA1 CENPQ CYP7A1 CC2D1B EDN3 ZFP90
NSMAF TOMM22 SPSB2 OR1I1 MSANTD3 TMEM39A ATP5PO ENTPD6 EXOSC3 ZNF605 KRCC1 C3orf38 C16orf86 LRRC73 STX8 NSG1 METAP1 LAMTOR1 PSAPL1 ZNF18 SOX21 WDR89 FABP12 MCAM GSTM3
NOL12 TTC9C CREB3L3 SECISBP2 TBX15 GGCX TTBK1 JUN FBXO44 RGS7 STK32A CIMIP2B STK38L ITPKC LRSAM1 LAMTOR4 SHQ1 INSC NUDT7 RND3 PABPC4 PCYT1B TAS2R60 DFFA SARM1
FAM228B RANBP1 TYW1 KCNA10 CDV3 FASTKD1 NHLH1 UGGT1 GMEB1 TMEM125 FSIP2 PLEKHS1 NDUFAF7 ARID3A GORASP2 SPATA7 SLC25A12 ITGA6 SERINC3 FBXO31 BAZ2A NOD2 OCM PRKCI TMEM143
PHOX2A RELB MECOM LETM2 CCDC182 TRIM36 NDUFB8 BBOX1 EFCAB11 NMUR1 TRDN IL22RA1 IARS2 DDI2 NDUFA6 ANKLE1 DDIAS GSDME ATG7 C19orf47 GOLIM4 TGFBR3 SBNO2 SHCBP1 ZNF367
GTSE1 ASB13 TAPBP ERAL1 SCN4A CIMAP1D USP33 CNOT6 ZC4H2 RSAD1 SIAE DYNC1LI2 CD164L2 SMURF1 FDFT1 GADD45GIP1 MYBL2 BIN1 PPHLN1 ZC2HC1A SCN11A LSM3 KPNA7 FSHB ERCC5
MAPRE3 RASSF5 CHD9 IRGM SLC27A3 DNAJC21 PDCD11 YIF1B CHM ZFP3 TRAPPC3 APC2 NRG4 PGAM5 LIMK2 PPIP5K2 HMBOX1 FOXR1 BPIFA1 DQX1 PGCKA1 COPS7A ADGRE1 SEZ6L2 ZNF420
ZNF296 DNAH2 HMOX1 C8orf33 LCORL CUEDC2 EIF3K NDUFV1 RWDD4 BSG ZNF503 ZDHHC19 S100A10 HABP4 MLANA EIF4E2 KPLCE KAT5 CTSB FAM216B RAB13 CR2 APBB1 EYA3 ARID4A
BPIFB1 PSKH1 RALGAPA2 SEC11C RUBCNL ZNF189 VIPAS39 WNT8B IMPG1 OPA3 ANAPC2 NHERF2 LSM10 ATP5F1D PHB1 ARHGAP35 RWDD2B NOL6 SUMO1 CLCN6 FASTKD3 HMOX2 AP5Z1 TLCD2 BCAS3
PSMC2 GPHB5 THUMPD1 ADGRG2 CIBAR1 PDE6B POLR2A SLC1A7 DNAAF6 COQ5 RANGAP1 ZBTB18 MOSPD1 CREB3 AP1G1 STRIP1 CCDC110 TRIM31 PRSS42P ECHS1 UBE4B ATF7IP2 ACTL7B KLF7 FLT3
BCL6B AGAP1 DNAJB14 CAPN3 DDX24 ADPRH BAX MFSD6L MVK ATOX1 DLL1 TRMT5 FKBP3 DCAF8 WNT10B MRPS7 NCS1 EI24 CTDSPL SKAP1 TAF4 TICRR BLTP3A ASPNAT UGCG
SNX27 TOR2A STX12 RAP2C CAST IL36A FBXL15 PYCR2 ECM1 COL4A2 UBR1 VPS35L DDIT4L RPA3 LAYN GPR84 ARL5A TFB1M STAB1 PTGR2 CYP24A1 FARS2 COX6B1 HAUS4 ZNF263
KCTD5 UTF1 EVA1A C1GALT1 ZNF618 ANKRD49 TMEM169 NRBP1 PRSS36 TMEM38B PITHD1 LRRC14 TRAK1 SC5D CHTF18 GSTA3 SLC28A2 MRFAP1 CD48 SMPD2 THOC3 PRRG1 SLC16A12 RYR2 KGD4
HDLBP POLR3E HPGDS IDE ETV6 CCNE2 ZCWPW2 CCDC92 MRPS18B LCN12 UBE2N UQCRC1 ARHGAP30 GTF3C5 RYK ALLC CCDC70 DCP2 SLC18A3 PRND PRICKLE3 DRG1 BEX3 STAB2 SLC38A4
STXBP1 LCOR ATP5F1A MTFR1L SPACA7 TXNDC8 SHLD1 ELOC SH2D3C COXFA4 CELA1 IL17RC MCM2 CD302 ENOX2 PARD3 ATF3 ATP5MJ IRF9 CHODL TMT1B ARMC6 SGPL1 SNX8 CDS1
SLC30A9 MARK4 ATP5PB VWC2L ATP6V0A4 GABARAP PAK4 SMIM12 LAD1 DIO1 VPS37A SMCO1 ANKRD13D NME1 UCP3 ZNF623 RCAN2 OSBPL1A CIAPIN1 EXOSC2 DBP CHRM2 USB1 TSEN34 EDA2R
CYSLTR2 TIRAP LUC7L RARA MITF ABHD10 PYROXD1 PSMA5 SLC7A10 ETNK1 SPDL1 HMGXB3 DIS3L ABCC2 PRMT3 NCKIPSD ABRAXAS2 ARAP3 ZC2HC1B OASL ADAM19 CMTM3 TAF1 COL9A1 EFNA4
DCBLD1 ISOC1 LAMTOR3 UBE2Q2 PIGP GPR37L1 RBM4B ETHE1 MIEF1 SAMD11 KRT7 YEATS2 TSC22D4 NCAPD2 ECH1 ENDOD1 TEPSIN TSPAN6 TAOK3 SSR4 NXPE3 RSU1 AK3 MRPS15 PAQR7
SLC61A1 AKAP12 AXIN1 CLDN10 IRAK3 MYC CRBN TMEM17 CIDEB FLT4 BRAT1 WNT1 ZBTB24 UPB1 FST TEDC1 NT5C3A IQSEC1 CD69 NEURL1B UFC1 USP44 MGP CCDC148 FRG1
ARHGAP28 DAD1 S1PR4 ASPG NPAS4 CLN3 EIF3J PLA2G4A FANCD2OS MAPK9 SEPTIN4 PRRG4 TNK1 ATP1B3 PRAF2 ITIH5 INTS2 ECSIT PLET1 EDEM1 FIBP DCUN1D1 CNN1 DAAM2 PELI3
TREX1 GGT6 INHBC ZNF358 CAPN2 TRIOBP MOSPD3 PHLDA1 TFAM LGALS1 ANKAR STAMBPL1 FBXO32 FBRS ZNF518A GTF2E1 COPE IGF2BP3 RBM38 NOL8 WDR18 TRIM16 MMP3 CPNE3 POLR2B
NFAT5 EEF1E1 CAV1 C1QL4 JADE1 E4F1 PTCD2 PARP16 CLASP1 USP48 LRP11 HSPE1 TMCO4 GLUL ALKBH6 OR8D4 SYCE2 ARHGEF12 FANCA PACRG RNF13 TARS2 BBLN CYP1B1 CD177
PELI2 GALC SH3BGRL3 DUS1L MRPL36 SART3 ERCC6L NXNL2 PID1 NDUFV2 UBE2M RPS13 CD93 ASTE1 TEX12 GOT1 ZNF143 CAND2 TNFRSF21 SSC5D RDX TRAF7 LPP MYBPHL CHCHD2
PGRMC2 VDR IDH3G SMARCD3 SPICE1 PROSER1 UMODL1 TTN WDR46 LRMDA R3HDML DOCK11 DEGS2 ADAMTSL5 COL16A1 SLC35F2 HRAS MGARP DDIT4 PCDHB12 AMER1 APC PRELID3B PLSCR4 IL33
PEDS1 PBDC1 CADPS KDM5D RPL12 TMEM161B NUDT22 VARS1 CAPN9 PLG R3HCC1L KLHL15 CFAP298 LNPEP ADAMTSL4 TEX36 NLRP6 EXOG GHSR PCCA PCBD2 ZBTB49 PIP5KL1 FUCA2 DMTF1
AMBRA1 IL12RB2 FAM89B ACADL UTP3 NR2C2AP CRIPTO AGAP3 KRT73 KCNQ2 ASXL3 NFIA LGALS9B ACADM SLA GLE1 PTGES3 TAPT1 DBNL GPR156 CD226 C10orf71 LBH LRRN4 CHMP3
THTPA TMEM50A MIER2 ACTR5 TRIM27 MNS1 QKI TNNT2 PLK3 METTL21C PSMC1 SLC16A4 MORC1 PRR18 NDUFB7 FABP6 CMTM4 CRYGS EID3 CDC25C BBS5 HTT FRMD4B PTPN22 TLR6
UBQLN1 VILL TUBA3E ADGRG7 ATG9A CLTB SLAMF7 ZFP28 EHD3 MAD2L1BP RPS24 THRSP MAP4K5 ESPL1 MOK LMBR1L NOC3L PDGFRB PLBD1 POPDC2 RBMS1 CRABP2 SGCB ATP13A2 KLRD1
ASPDH STMN4 SCAPER IL18RAP GPR82 TUBA1B ENTPD7 CDC50B MZT2A CSHL1 UBD RALB FZD6 NAPRT ADAMTSL2 NACA PIGZ TCTA DNAL1 CDKAL1 ANKRD44 GRHPR ELMOD1 PACSIN2 ALKBH4
RET TRIM39 DCTN3 REG3A SCPEP1 ZFP91 TRUB1 METTL21A NSDHL PLAC8 APOBEC2 FBLIM1 IQSEC3 KBTBD11 DBX1 COL2A1 GPAA1 INTS9 ZZZ3 CCDC184 FOXD2 MED4 EIF1AD CCT7 HCN1
PGLYRP1 RPL13A PSMD7 PSMB1 AQP11 DPP6 ABCA5 SLC16A6 KCNJ14 ALKBH2 NAT1 CD7 FAHD1 CHCHD10 CPN1 SBSN DKK4 STUB1 GRIN3B NOX1 FGF17 WDR72 PIGF RPA2 FBXO17
SLC38A1 SUSD2 CCS ATP1A2 SHKBP1 KIN MTO1 IL4I1 RINL SERPING1 ARMCX2 DCT OXA1L ABHD14B GP9 BSCL2 FSTL3 INPP5J RAB1A GYS1 FZD9 CCDC77 TMEM252 SAR1B PKLR
STAT1 NPC1L1 HES6 SLC6A9 NDUFV3 MRPS35 S100A14 COPB2 CKB STK31 MYH14 SLC20A1 HMG20B MYF5 PRXL2B RNF145 DES TTLL7 EVI2A TUBB3 IGFBP2 NAT9 TMIGD1 GEM ARF5
COA4 TSHR C6orf136 ZFHX4 ITPR3 HOXD9 TMEM101 KRT6B COPS7B CUL3 TDRP EIF2AK3 SORD TMEM11 HEXIM1 TMEM63A HDDC2 DNAJC24 FAM120A OMG WNT3A FABP5 FBXW10 SIAH3 SLC12A7
NOX3 PSMB7 SNN PACRGL EDF1 IFI16 PRRX2 POU2AF1 CYB561D2 GLRA4 SDR42E1 GRAMD1A CISD3 ADRB2 ETNK2 CNTFR RAMP2 CWF19L2 VCPKMT RAN RXFP4 USP50 NXPH2 KLHL20 ABHD4
LAMP5 ELP1 SSRP1 SYT15 DDX47 ALDH1A2 ELAPOR2 DNASE1L1 ENAH SPINT4 TMC5 VPS37C PCDHA2 GLRX3 ABO CTF1 PLEKHA8 PTBP1 CCRL2 FCHO2 GPAT4 RTL3 TAX1BP1 PPP1R14B CUL5
TMC3 ARHGEF1 LIN9 CCDC22 TUBG2 CARHSP1 IDNK CETN2 PNPLA2 CALCB CLPX AIFM2 REPS1 INCA1 ABHD2 SLBP TMTC1 NUP210L PLLP PLEKHG4 CYTH2 SYTL1 SLC75A1 ZMPSTE24 BEST2
ERF SUGT1 ADORA3 LCP1 DDX27 SUCLA2 MMRN2 CWC22 SLC17A2 RERG STON2 HECTD2 PRUNE2 SPMIP9 SMPX OLA1 CMC2 VWA5A KLHL26 CCDC81 ATR APOA5 HCK TNFAIP8 ASB9
ITSN2 ASB5 ALKBH3 SCN10A BID BET1 CABCOCO1 KRT222 THAP12 LRIG2 MITD1 ASPHD2 ALDH1L1 APLF CRIPT NIT2 HAUS1 IL1B HERC6 CNOT1 EIPR1 PGS1 VTA1 SELENOT AVPR1A
PAFAH2 LIG4 HS6ST2 RPS28 P2RX4 BMS1 UGT2B28 TBXT CDCA4 UQCR11 ARRDC5 METTL1 STK11IP PRMT6 SACK1F SNX17 CTIF RPAP1 RAB3A LRFN4 BMP6 SLC35E2B EIF4ENIF1 C1orf210 EHHADH
TAF5L CSAD KNOP1 GPX6 MYOF ARMCX1 FKBP14 PPCS LYZL4 HADHA RAB7B CDC34 EMILIN2 CORO2A NBEAL2 SLC2A9 MRPS6 SMPDL3B HSPD1 FABP3 FCHSD2 TMEM121 IL17RB IFT70B PGM3
MTHFD2 ITPRID1 PDK4 SUCLG1 TIMM50 CLN8 GGT1 CANT1 REEP1 TRIM55 NDUFS8 ZNF385A P2RX6 UGT1A6 SLC25A22 RHBG PDZK1IP1 MRPS21 MKLN1 IWS1 NLRX1 HDHD2 TARS1 ZFAND2A HAUS2
ZNF654 SACK1E OAS1 KIAA2013 PHACTR3 DND1 RHOJ SSR2 PIGQ C8orf82 STIP1 HSF2 ZNG1A PPM1K WDR35 C14orf119 HUNK MRPL51 WDR91 WDR70 PCDHA9 PPP4C PITX1 RNF14 IQCF1
NIPSNAP2 TUBD1 MAP1A UBE2A CA2 SLC36A4 RANBP10 ADCYAP1R1 DDX21 DIPK1A S100B MIF IL13RA1 TRIM68 TIGD4 RPS6KA6 DCAF5 SLC12A3 DLX5 TJP3 MEI4 ACVR1 AHSG GSDMD DEXI
C1orf52 KCNMB2 EML4 MLEC ANXA4 CDHR5 COL14A1 CASP14 VDAC1 MARCHF5 RTL8C SOD1 HAO1 IL6R HDAC10 FAM76B MMP10 FOXA3 QPCT SYNC DNAI7 GSTP1 ACACA NFXL1 LDAH
CNIH1 RTL8B MTF1 SPATA16 ACTG2 ADSS1 ACBD3 SIGMAR1 CFAP161 HMGCS2 HCN2 LIMS1 HLA-A CDA HEATR6 PLD1 TMEM160 SNRNP48 LSM2 OTOP1 RIC8A PELP1 BTK EPS8L3 NFE2L1
HES7 ETAA1 KERA HTATIP2 BRS3 COG6 AMPD2 BCS1L RBPMS2 WDR12 PIK3C3 ETFDH SLC7A6 RORC ACLY BTBD1 PGR AOX1 NPHP4 TM7SF2 TAP1 BCL2L1 WDR55 ZYX CCL21
TGFB1I1 DNAJA3 MRPL4 SYN1 FASLG PGF TAF1D KLHL32 TRPM7 PAIP2B KDM4B PLEKHB2 MEGF8 DNM3 H3C8 TIGAR GGCT PARVG TRIB3 CHLSN INPP5F ATL3 GALNT1 EMCN MAP7
UBE3C MCM5 GLTP CCDC34 KLC1 CETN3 MEX3A IKBKB NUAK2 ECI1 PDHB HOXB9 CHCHD6 FDPS LYSMD3 ENSA MAP2 STMN3 ATP8B1 C16orf78 MFN2 KCTD21 BFSP2 AGR2 ANAPC7
RXRB WNT11 PCF11 TMEM184B SLC25A3 TRAT1 EVI2B TEX46 PRKAB1 PLAAT3 CHPT1 DTD2 PHYHIPL NMRK1 BCAT2 EPS15L1 B3GNT5 TRMT11 COIL TXNDC9 FKBP9 DCK RTRAF MED31 LOC100130301
SGSM3 PRLHR SSBP3 RIMKLA ABRA PRODH2 GSTM5 CEP85 JMY MRE11 LOC100132146 TNFRSF11B KIAA0513 PACS2 CPTP PPARG ZC3H11D CMKLR2 NCR1 PAXBP1 STIM1 GALK1 ZFP36 ABCB9 NLRP10
FANCM JAK2 ELOVL5 ZSWIM3 TTC21A EAF2 CPB1 UCK2 IGF2BP1 PPP1R14A TEKT1 SLC35F6 HSPB8 TMEM43 AGMO TFPT TP53RK MOB3C TMEM120B IL1A SHH PPIH CPAP ST8SIA4 TNFSF18
ANLN CABP7 LRRC71 SYCN AVPI1 CYBC1 MAP3K10 GPN3 HOOK2 MPST TBC1D4 SLC19A2 IDI1 SLC16A7 ATP5MC3 CBY3 PPOX C19orf18 BLZF1 LDLR IRAK1 ADGRA3 MRPL43 ANKIB1 CEACAM20
RRAGC LNX2 TREML1 TMEM60 PLCE1 ZFP69 SHROOM1 RPL23 ABHD11 ADIPOR1 CHAD MMP19 OR4M1 S100A16 RFC4 SLC51B PCGF1 TMEM126B PDK3 JUNB APOB BEND3 QRSL1 REL MRPL47
CRB2 SNX11 C4orf50 MARF1 PIN4 MAST3 LOX GPR179 MICALL2 BACH2 TBCB SPRY1 CYB5R2 UFSP2 FMO4 GTF2B PGC SMG9 IFI44L KATNBL1 SBK3 SLC16A10 C16orf46 EIF3F RIC3
CAB39 COX10 FHOD3 FANCI SPACA1 NAGLU SLC25A17 RHBDF2 SLC38A7 MZT1 GJD4 TLR8 GANC ZFYVE9 ENPP6 PEX6 DRAM2 OXLD1 STOX1 MIA2 MMP13 SOFU1 ZZEF1 GHRHR TSPAN7
SLAIN1 GHITM ARHGAP24 APAF1 SIRT2 GJA3 RAB23 ARHGAP23 ARHGAP22 CRPPA

Low expression (214):
H2AZ2, PCDHGA5, KLHL3, DNHD1, DDX5, ZNF43, NXPH3, IGFBPL1, SYT1, COQ4, CDH19, BAHCC1, ZFP36L1, SLC52A2, H2BW2, OR1B1, DUSP3, AFAP1L1, QPCTL, PLEKHG6, LRRN2, ZNF551, SLC16A11, RAB43, CCK,
H2AC15, TNRC6C, IL1RAPL2, DYRK2, ARHGAP1, PRKG1, PRRT4, C3orf18, GMIP, KLK12, CRELD2, TEX44, TRIM38, ZIC1, EXOC3L4, KRT1, CTNNA2, ZFP41, MPP3, CAMK2A, STARD7, PDXP, VPS4B, CAPN13, CD300LB,
POLR2D, ARHGEF26, MDGA1, RINT1, MDH1, SMPD3, ZMYM5, FRAT2, PAF1, SNX15, PISD, DBX2, ALOX15, PPT1, CRX, CD300A, KCTD14, USP46, ERO1B, STOX2, CRNKL1, DCPS, ZNF76, GLIPR1L2, SLC15A1,
SLC46A3, VASH1, LOC102288414, NID2, PPP1R21, PLEKHG5, SLC71A2, PARVB, TVP23B, TSG101, ITGA11, RP1L1, ACO1, PDE5A, ZNF292, EFNB1, NTM, SELPLG, ZC3H6, GIPR, CPPED1, CA12, PTPRA, FAM47A, DPM1,
MYO1B, MMD, PRRG3, TOB1, PHC1, THBS4, NEURL3, SAFB, GPBP1, LTAP1, RYR1, INTS8, SPATA20, CMIP, STX11, GRIK3, RAG2, RXFP1, KLF12, SMARCC2, CYBA, SKA2, SYNJ1, TXNL4B, STK32B,
KCNK10, DLC1, MALT1, RPL10, SMC4, CTDSP1, RUMY1, NALF1, SHISA7, ACO2, NECTIN1, ASB2, ZP1, CHCHD4, CPSF7, NEURL2, TMEM212, LOC102723545, USP7, ARGLU1, SLC39A7, GPR33, RPF2, SIDT1, NIPAL2,
EMC2, PODNL1, CDK19, ERAP1, RASAL2, MMP24, HIVEP2, AKAP8L, RAD51, KCNK18, PCCB, KMT2C, IP6K1, HES2, ETV5, SOX2, SLC25A27, SBF2, NTRK1, UCP1, CBX1, WDR13, ZFYVE27, S100A8, NKTR,
SMC3, USP34, EIF4A1, ZHX2, XBP1, R3HDM4, TMEM179B, UQCC4, IRF5, KRT79, SYNPR, ZNF428, MSTN, KDM2A, HPDL, SRSF9, DKC1, POU5F2, NWD1, NOL4L, FHIP1B, DPP10, SLC22A3, STK25, TRAM1L1,
PPP3CB, IHH, HDDC3, SLC60A1, PIK3R5, IL10RB, PDX1, ZNF697, GLOD4, NTSR2, SCAI, VASH2, SPATA25, ENDOV
